# TERF2 (telomeric repeat binding factor 2)

Organism: Homo sapiens
Source: ChEA3, GTEx co-expression library
Content: the 300 genes whose expression follows the factor's most closely across GTEx samples

Co-expressed genes (300):
KIF1B, LINC01963, NKIRAS1, TRIM23, PPP1R3F, NEURL1, UBE2QL1, MAPT, RNF157, SMIM13, ELP3, SCN1B, CLCN4, RBFOX1, RNPS1, NGRN, GSK3A, NABP2, PFN2, AASDHPPT, ANKRD46, PPP3CB, ATP6V0A1, TTC7B, MAPRE3,
ADCY2, CACNB1, MAPK9, AMIGO1, MTMR9, IQSEC2, PCMT1, WDR7, SPRYD7, BMERB1, MAP2K4, TSPYL1, FBXO45, PITHD1, AP4S1, NUDCD3, YWHAG, CIPC, POLR3F, LINC00515, MYPOP, SLC8A3, ZFYVE9, PELI3, CDK5R1,
DBNDD1, UBQLN2, ACYP2, TARS3, GPHN, SLU7, AAK1, FBXL17, OLA1, CD99L2, B3GALT1, TRIOBP, EEF1A2, RPS6KL1, KAT14, SNN, FOXRED2, SMIM8, DSTYK, SNAPC5, R3HDM1, RTN2, GNRHR2, ZNF25, LINC01003,
NAP1L2, KLC1, KCNQ5, SEPTIN3, MLLT11, FAM217B, SV2A, UBE2V2, SBK1, SPATA2, FSD1, CELF4, CACNG7, CRKL, B4GALNT1, VPS4A, LINC00641, BCL7A, LIN7B, LANCL2, GPRASP3, GDAP1L1, TUSC2, CEND1, BRMS1L,
BEND6, EID2, SNRNP25, APBA2, SLC4A1AP, WSB2, DNAJC7, SNCB, ZNF771, RALYL, SYT3, SNAP91, FSD1L, NKAPD1, ATP6V1G2, ANK2, BIN1, CALM1, C2orf69, CDH10, PWAR6, CAMTA1, ADD2, RTN1, RGS7,
BRINP1, NUDT3, CNOT4, NAPB, VBP1, NAP1L3, MAPK8IP2, SULT4A1, SYN1, TATDN3, KCNJ9, OPCML, HINT3, MOAP1, GPM6A, TMEM161B-DT, THAP10, ZC3H8, GNG3, FAM50B, MAP1LC3B, TAGLN3, LRRTM2, TMEM59L, GDAP1,
LCMT1, FAM161B, MAGEE1, SCAMP5, TSPAN7, VPS72, UBE2M, ZFP1, SLITRK4, SCN2B, FAIM2, ASIC2, MYO5A, GDPD1, KLC2, SYNJ1, KIF5C, FAM241B, TMEM170B, LINC01563, CASTOR3P, KBTBD6, ACSL6, HECW1, KIAA0408,
PABPC1L2A, TRIM37, CAMKMT, DYNC1I1, KCNIP4, UNC13C, CAMK2B, CNKSR2, AKTIP, FKBP3, XTBD1, HPCAL4, SYNGR3, RPH3A, TFPT, CTXN2, KIF3C, HBS1L, STAU2, BSN, RAB3A, PTBP1, GPRIN1, FAM219A, STAT6,
DLGAP1, GABBR2, TUBGCP4, ATP1A2, CA11, UQCC6, STX1B, FAM168A, CAP2, RUNDC3A, TTC9B, LMBRD2, ZDHHC22, SNU13, PABPC1L2B, MAP1A, PACSIN1, FAM131B, OLFM3, SYP, ZNF425, WBP2, CADM2, SNRNP27, GABRG2,
CELF5, RAB39B, CLIP3, RIPPLY2, DNM1, SPAST, FRS3, ZNF554, ATP2B3, FBLL1, PINK1, REEP2, DPF1, CDIP1, TTBK1, PDZD4, FBXL18, NSF, KIF1A, PDCD2L, SPTB, KCTD8, HTR5A, ISCA1, KIAA0319,
UCHL5, ACTL6B, FBXO41, ATP2B2, PPP3R1, GLRB, GABRA1, GABRB2, MIR124-2HG, DGCR6, METTL6, APBA1, AMPH, SNPH, ARHGDIG, BRSK1, MAP7D2, PGBD5, CASKIN1, HOMER1, RB1CC1, RABEP1, GRIN1, EID2B, ZNF576,
C1orf216, ATCAY, DENND5B, SLC12A5, YWHAE, APC2, KCNA2, SEZ6L, POMGNT2, HDDC2, KIF3A, KCNQ2, TUBA8, NOS1AP, PLEKHM2, GOLGA7B, KIAA1549L, G3BP2, SV2B, LIMK1, ABLIM2, C22orf39, C5orf22, RNFT2, GRIA4
